Gene set: MBL2
Species: Homo sapiens
Database: Harmonizome dataset Pathway Commons Protein-Protein Interactions
Description: mannose-binding lectin (protein C) 2, soluble. This gene encodes the soluble mannose-binding lectin or mannose-binding protein found in serum. The protein encoded belongs to the collectin family and is an important element in the innate immune system. The protein recognizes mannose and N-acetylglucosamine on many microorganisms, and is capable of activating the classical complement pathway. Deficiencies of this gene have been associated with susceptibility to autoimmune and infectious diseases. [provided by RefSeq, Jul 2008] (NCBI Entrez Gene Database, 4153)
Link: http://www.ncbi.nlm.nih.gov/gene/4153
Set type: interacting protein
Association: protein-protein associations from low-throughput or high-throughput protein-protein interaction data
Measurement: association by data aggregation

Genes (93):
- APC2 (APC regulator of Wnt signaling pathway 2)
- APLF (aprataxin and PNKP like factor)
- C1QBP (complement C1q binding protein)
- C2 (complement C2)
- C4A (complement C4A (Chido/Rodgers blood group))
- C4B (complement C4B (Chido/Rodgers blood group))
- CACNA1C (calcium voltage-gated channel subunit alpha1 C)
- CACNA1D (calcium voltage-gated channel subunit alpha1 D)
- CACNA2D2 (calcium voltage-gated channel auxiliary subunit alpha2delta 2)
- CACNB2 (calcium voltage-gated channel auxiliary subunit beta 2)
- CACNB3 (calcium voltage-gated channel auxiliary subunit beta 3)
- CALCR (calcitonin receptor)
- CALR (calreticulin)
- CD93 (CD93 molecule)
- CHCHD2 (coiled-coil-helix-coiled-coil-helix domain containing 2)
- CHCHD2P9 (coiled-coil-helix-coiled-coil-helix domain containing 2 pseudogene 9)
- DAP3 (death associated protein 3)
- DBT (dihydrolipoamide branched chain transacylase E2)
- DDX17 (DEAD-box helicase 17)
- DDX5 (DEAD-box helicase 5)
- FBL (fibrillarin rRNA 2'-O-methyltransferase)
- GNAI1 (G protein subunit alpha i1)
- GNAI2 (G protein subunit alpha i2)
- HADHB (hydroxyacyl-CoA dehydrogenase trifunctional multienzyme complex subunit beta)
- HNRNPA0 (heterogeneous nuclear ribonucleoprotein A0)
- HNRNPC (heterogeneous nuclear ribonucleoprotein C)
- HNRNPCL1 (heterogeneous nuclear ribonucleoprotein C like 1)
- HNRNPL (heterogeneous nuclear ribonucleoprotein L)
- HNRNPR (heterogeneous nuclear ribonucleoprotein R)
- HNRNPU (heterogeneous nuclear ribonucleoprotein U)
- IGF2BP1 (insulin like growth factor 2 mRNA binding protein 1)
- ILF2 (interleukin enhancer binding factor 2)
- KRT1 (keratin 1)
- LRP1 (LDL receptor related protein 1)
- MAD2L1 (mitotic arrest deficient 2 like 1)
- MASP1 (MBL associated serine protease 1)
- MASP2 (MBL associated serine protease 2)
- MOGS (mannosyl-oligosaccharide glucosidase)
- MRPL1 (mitochondrial ribosomal protein L1)
- MRPL12 (mitochondrial ribosomal protein L12)
- MRPL13 (mitochondrial ribosomal protein L13)
- MRPL15 (mitochondrial ribosomal protein L15)
- MRPL16 (mitochondrial ribosomal protein L16)
- MRPL19 (mitochondrial ribosomal protein L19)
- MRPL2 (mitochondrial ribosomal protein L2)
- MRPL20 (mitochondrial ribosomal protein L20)
- MRPL23 (mitochondrial ribosomal protein L23)
- MRPL27 (mitochondrial ribosomal protein L27)
- MRPL3 (mitochondrial ribosomal protein L3)
- MRPL37 (mitochondrial ribosomal protein L37)
- MRPL38 (mitochondrial ribosomal protein L38)
- MRPL40 (mitochondrial ribosomal protein L40)
- MRPL43 (mitochondrial ribosomal protein L43)
- MRPL44 (mitochondrial ribosomal protein L44)
- MRPL48 (mitochondrial ribosomal protein L48)
- MRPL49 (mitochondrial ribosomal protein L49)
- MRPL53 (mitochondrial ribosomal protein L53)
- MRPL9 (mitochondrial ribosomal protein L9)
- MRPS14 (mitochondrial ribosomal protein S14)
- MRPS22 (mitochondrial ribosomal protein S22)
- MRPS27 (mitochondrial ribosomal protein S27)
- MRPS28 (mitochondrial ribosomal protein S28)
- MRPS31 (mitochondrial ribosomal protein S31)
- MRPS5 (mitochondrial ribosomal protein S5)
- MRPS7 (mitochondrial ribosomal protein S7)
- NONO (non-POU domain containing octamer binding)
- PABPC1 (poly(A) binding protein cytoplasmic 1)
- PABPC3 (poly(A) binding protein cytoplasmic 3)
- PTCD3 (pentatricopeptide repeat domain 3)
- PTPRC (protein tyrosine phosphatase receptor type C)
- RALY (RALY heterogeneous nuclear ribonucleoprotein)
- RALYL (RALY RNA binding protein like)
- RIBC2 (RIB43A domain with coiled-coils 2)
- RPS11 (ribosomal protein S11)
- RPS23 (ribosomal protein S23)
- RPS24 (ribosomal protein S24)
- RPS29 (ribosomal protein S29)
- RPS4X (ribosomal protein S4 X-linked)
- RPS7 (ribosomal protein S7)
- RPS8 (ribosomal protein S8)
- SERPINH1 (serpin family H member 1)
- SLC24A1 (solute carrier family 24 member 1)
- SLC24A2 (solute carrier family 24 member 2)
- SLC24A3 (solute carrier family 24 member 3)
- SLC24A4 (solute carrier family 24 member 4)
- SLC24A5 (solute carrier family 24 member 5)
- SLC8A1 (solute carrier family 8 member A1)
- SLC8A2 (solute carrier family 8 member A2)
- SLC8A3 (solute carrier family 8 member A3)
- SRP14 (signal recognition particle 14)
- SYNCRIP (synaptotagmin binding cytoplasmic RNA interacting protein)
- TLR3 (toll like receptor 3)
- YBX1 (Y-box binding protein 1)
